PMC7881565 F6
Homo sapiens, Enrichr library PFOCR Pathways 2023

Study: PMC7881565
Set type: genes read from a pathway figure of a published paper
Resource: https://pfocr.wikipathways.org/

Genes (24):
CDK2, CTSL, CDK6, GRB2, CDK4, CTSD, VPS29, CTSB, ATR, TUBB, ATM, PLEK, ATG12, MRE11, RAE1, MPO, MSN, M6PR, CALR, NPS, MTMR3, RAC1, ROCK2, DOCK3
